Organism: Mus musculus
Source: MSigDB 2026.2.Mm, Mammalian Phenotype Ontology

Members (19):
Aldh1a2, Casr, Chrd, Crkl, Cyp27b1, Ece1, Eya1, Gcm2, Hoxa1, Hoxa3, Men1, Pax9, Phc1, Pth, Pthlh, Ripply3, Tbx1, Vdr, Vegfa

Gene set: MP_ABNORMAL_PARATHYROID_GLAND_MORPHOLOGY
any structural anomaly of one of the two small, paired endocrine glands, usually found embedded in the connective tissue capsule on the posterior surface of the thyroid gland; they secrete parathyroid hormone (PTH) that regulates calcium and phosphorous metabolism
Exact source: MP:0000678
